microRNA: hsa-miR-188-3p
Species: Homo sapiens
Database: DIANA-TarBase v9

Targets supported by HITS-CLIP (6):
- PTP4A1 (protein tyrosine phosphatase 4A1)
- ARF3 (ARF GTPase 3)
- LOC128125822 (uncharacterized LOC128125822)
- CDK16 (cyclin dependent kinase 16)
- RAB3GAP2 (RAB3 GTPase activating non-catalytic protein subunit 2)
- IPPK (inositol-pentakisphosphate 2-kinase)

Targets supported by qCLASH (1):
- ZNF354B (zinc finger protein 354B)
